Organism: Canis lupus familiaris
Source: Gene Ontology annotations
Aspect: biological process
Evidence codes: IBA biological aspect of ancestor; IEA electronic annotation

Genes annotated directly (4):
- SHANK3 (SH3 and multiple ankyrin repeat domains 3): involved in, IEA
- SLC24A1 (solute carrier family 24 member 1): involved in, IEA
- SLC24A2 (solute carrier family 24 member 2): involved in, IBA; IEA
- SORCS2 (sortilin related VPS10 domain containing receptor 2): involved in, IEA

GO term: long-term synaptic depression
A process that modulates synaptic plasticity such that synapses are changed resulting in the decrease in the rate, or frequency of synaptic transmission at the synapse.
Identifier: GO:0060292
Synonyms: long term synaptic depression
Parent terms: is a regulation of synaptic plasticity; is a negative regulation of synaptic transmission
